Factor: ZSCAN22 (zinc finger and SCAN domain containing 22)
Species: Homo sapiens
Database: ChIP-Atlas target genes
Method: ChIP-seq peaks within 1 kb of the transcription start site, averaged over public experiments; at most 1,000 genes are listed

Genes ranked by mean peak score (1000):
DRG2, USP31, NPAS4, LIMD1, FBXW11, LOXL4, ZNF416, RCL1, ZNF530, XKR7, TRAFD1, IQSEC3, GIPC1, HNRNPM, MEGF9, IL17REL, MFSD12, ZNF256, SPAG9, ZNF417, ZC3H4, DNAJB1, MACIR, FCGRT, HYAL2,
FBRS, RETSAT, PPFIA3, C19orf73, ZNF776, EEIG1, ZNF587, NAA30, NTN3, ZNF772, MED25, MXI1, KLHL36, CMTR1, LENG1, PTPRH, EID2, POR, MTRNR2L2, LYPLAL1, HSD17B14, CAPN12, ETHE1, GTF2H2C_2, GTF2H2C,
TET3, DUSP6, TMEM74B, FNDC3A, STRN3, AP4S1, MYADM, MYH9, TBX3, HTR5A, BRD4, RBSN, SBK2, FSTL3, DNM2, YTHDF1, ACTN4, TMEM208, FBXL9P, CX3CL1, DUS3L, TMEM190, RAB37, PODNL1, DCAF15,
RANBP3, CPLX2, CELSR3, SPACA6, ETFB, MIER1, DNAI4, SLX1B, SLX1A, BOLA2B, BOLA2-SMG1P6, BOLA2, E2F4, GET4, RRP8, ILK, SUGCT, MPLKIP, PHLDB2, CCDC24, MTRNR2L8, LPCAT2, FOXP2, CDH16, GLRA1,
PKP3, NTNG2, ZBTB45, HECTD4, FOXQ1, L1CAM, KHDC4, LIME1, RAB31, CTBP1, AZU1, UBE2Z, DGCR8, UPK3A, IRF9, KRTAP5-5, SNX5, MGME1, FOXJ3, DDX17, NES, EPHA10, TLE5, BARHL1, NDUFS8,
CYBA, IL15RA, RCOR2, CANT1, CHGB, ZNF419, SHISAL2A, TRIM3, LEMD3, KRTAP5-7, MARCHF5, CPEB3, H4C12, LHFPL5, CASK, SNTB1, ELAPOR2, CACNG6, FIGNL1, DNAJC13, HUNK, KDELR1, MFAP3, FAM114A2, DIP2A,
ZFYVE27, FUT1, FGF21, SLC7A6OS, PRMT7, CDIP1, PTPRS, CCDC43, ANKRD36, NFIC, KATNA1, MFSD8, ABHD18, NDUFS7, SMPD3, NAPB, ABCG8, ABCG5, POMGNT1, B4GALT1, MAPK8IP2, BCL2L1, SCRT1, ADGRG1, RBM28,
CPQ, KLK6, CAPN11, ZNF638, COTL1, TIGD2, BRMS1L, UBE2Q1, KDM3A, HPCA, DOC2A, EVI5, RNF130, SAYSD1, INO80, IPO13, TPGS2, SHPK, CTNS, TMC4, PMS2, AIMP2, OLFM2, MBP, ZNRF2,
NFKB1, ATP6V0B, KLF11, GGA2, TMEM53, ARMH1, STMN3, EXOC6B, HEMK2, MRPL2, KLC4, MAP3K3, SCRT2, ANKRD36C, RNF225, GMDS, ARFGAP3, STK39, HBQ1, CCNL1, ENOSF1, POLR2J3, OGDHL, KCNK12, AGMAT,
MMP24, AARS1, ABCC6, NTSR2, CEP295, SELENOT, RIOK3, CERS6, RAB24, PRELID1, SPCS1, GLT8D1, H1-0, BCAM, RHOD, POLE4, DNAJC11, TXNL4A, RBFA, HDAC2, SLC39A3, PIK3R3, PGPEP1, KLK7, E2F6,
GCFC2, RBKS, BABAM2, ANK1, SRSF5, DTD2, DDX42, CCDC47, RNF215, STX16, ODC1, METTL14, WDR45, USP15, SPOP, SECISBP2L, SSNA1, ANAPC2, VRK2, TMEM248, FRG1, RFC1, PCYT2, GFPT1, NTF4,
SANBR, ZFAND2A, SNRPB, RMND5A, RPL31, XRRA1, SPCS2, SNAP25, SULT1A4, SULT1A3, ZNF747, APC2, SRP19, WDR91, TIGD1, EIF4E2, H4C11, WDR74, DCAF8, WAS, SH2D4A, CDC42EP5, ZNF682, STAT3, PCNA,
GDAP1L1, F10, SETD2, RABGGTA, RSPH3, FANCL, ZSCAN30, SEMA4C, CHKB, TFPT, PRPF31, RPL23, ROPN1, KIAA0513, UFL1, SNRPB2, NOC3L, MRPL3, EPS8L1, USP37, STK40, PALB2, HECTD1, DCTN5, CNOT9,
CAMKV, AATF, PPP6R1, FKBP9, MBNL2, TMEM41A, PAXBP1, CMTR2, CALD1, IL1RAP, TINF2, NPPB, SCFD1, SLC25A21, WDR36, SUCLG1, NRL, MTF2, EPB41L4B, FARSA, ZNF84, SVOP, SOCS2, NME1-NME2, NME1,
MSRB1, MLLT1, MRPS18A, GTF2H2, NCOA3, PRR19, PAFAH1B3, HMGA1, GABPA, ATP5PF, HDAC4, LRP6, ZNF292, H4C15, H4C14, VAX2, EPM2A, EBAG9, ANO10, ABHD5, TPH2, CNTRL, C5, VPS29, RAD9B,
NSFL1C, COMT, CITED2, NME6, LRRC59, DPY19L4, PSMD3, UNC119, ZC3H8, PTP4A2, NSUN5, SCAF11, WTAP, THTPA, SOD2, TRAPPC10, LAMP1, FHIP1B, GTF3C3, SST, TARS3, MAP3K14, SF3A2, PLEKHJ1, DAPK1,
EIF2D, CILP2, KANSL3, TRMT2A, RANBP1, AURKAIP1, CYB5R1, STX18, SLC12A5, CBLC, PPP1R3C, TOMM34, PET117, KAT14, DDX1, PDS5A, TOR4A, CHN1, WASHC4, AP5Z1, NDUFB7, AK2, CTNNB1, ZNF821, ZNF134,
EXD1, CHP1, UBE2L6, TMEM106B, LMCD1, RPL13A, RNASEH1, FMNL3, PRKDC, MIA2, MCM4, NANP, PMVK, MOB4, MARCHF4, BCL7B, RRP1B, HSF2BP, GTF3A, SEZ6, SEC14L1, FUS, TM9SF1, SLC35A3, NID1,
PRRC2B, LTV1, SRSF2, MFSD11, ZFR, USP34, RABL2B, CCDC92B, SEH1L, CHRNB2, CCDC83, TMC7, SCAPER, MED23, COG3, CHGA, ARL5A, NUF2, DCP1A, LRIG3, MRPL38, HAAO, IKZF3, HPCAL1, CHRM4,
VGF, EPOP, TRIP4, PTPN4, NDUFAF1, ARHGEF12, APMAP, TTC31, SRRM3, ITPRID2, AGK, UCP2, SLC45A4, COX16, CCNJ, ANAPC11, ALYREF, UNC80, SAR1B, RHOT2, GID8, GDI1, DIDO1, ZNF473, VRK3,
TAOK2, PPT2, PPP1R16A, ITSN2, B4GALNT2, TRA2A, TOMM5, CNPPD1, ZCCHC7, FITM2, RMDN2, DBP, USP40, TTI2, SCGN, RDH14, FAAH, JRKL, CFL2, CCDC82, PSMA1, NUP153, NBPF1, DDX18, RAB3GAP2,
PTPRN, TTI1, RPRD1B, CDCA7, BAIAP2, TMEM138, THUMPD1, SLBP, RAD50, CYB561A3, ZNF575, TUBGCP3, SLC25A10, LNPEP, FABP1, EAPP, ABCA3, PPP2R3B, KCNN4, HYAL1, TRAPPC2L, TENT4A, NFAT5, GALNS, G6PC3,
DCPS, CCDC107, USPL1, RIF1, RHOB, HMGB1, ZNF219, TRIAP1, FAM227B, DTWD1, COPS7B, CCDC106, REX1BD, KAT5, INPP1, TAF5, TAB1, PPP4R3B, NHLRC1, MLST8, IDH3B, EIF3B, SNAP47, JMJD4, NEURL2,
FKBP4, CTSA, ACSL3, TASOR, CDC73, TMEM18, TAX1BP3, NECAP2, MRPL20, MARCHF7, LRP12, EMC6, CKLF-CMTM1, CKLF, CDK5RAP1, CDC16, UCHL5, SLC25A13, RPTOR, RO60, PPM1D, PDE1A, NAA20, LRWD1, ALKBH4,
ZNF773, GMCL1, TSLIG1, TTC28, SLC25A4, RBBP4, LSM2, ANKRD36B, TOMM6, TBC1D13, PHOSPHO2, DHRS4L2, CFAP210, C15orf40, METTL5, GPN1, DDTL, DDT, CCDC121, BCL2L2-PABPN1, BCL2L2, THUMPD3, SMARCA4, ROPN1B, PHF20,
EIF2B3, ZGPAT, TUBA1B, TCAIM, PTER, PRRG2, NOSIP, LANCL2, LACC1, GEMIN7, CCDC122, ARFRP1, ANKAR, URGCP, UBE2D4, SYNJ1, PRKRA, PJVK, PGRMC2, NHEJ1, HP, EP400, THUMPD2, SLC25A36, RBM12,
RABGEF1, NOL7, NEU4, MRPL17, FAM184A, EEF2K, CPNE1, ACAD9, SNRPD1, SACM1L, NRSN1, NPC1L1, HEXA, ALKBH2, USP4, UCKL1, SCAND1, MRPS18C, IPO4, HELQ, DUSP28, C1orf53, ANKMY1, VCPKMT, TIPIN,
POLR2C, NUP62, METTL9, IL4I1, EEF1AKMT4-ECE2, EEF1AKMT4, EBPL, ATF5, ALG3, RANBP2, POM121, CYB5R4, COPS8, AP5S1, USP36, SPAG16, SMARCAL1, RBM18, MSL2, MRRF, MPHOSPH10, MCEE, ERCC4, COLGALT1, PYROXD2,
MICB, HSD17B4, CRLS1, CPPED1, ARHGAP5, ZNF48, TPX2, TMEM242, SLC38A1, PCNX4, MTHFD1L, KIF16B, HSPE1-MOB4, HSPE1, HSPD1, DUS2, DDX28, TANK, STK25, MRPS23, KIF2A, ALCAM, ACBD3, XRN2, SMIM26,
PRMT5, MRPL19, UBE2D3, REXO5, NUBP1, NRSN2, NAPEPLD, ERI2, DSP, CISD2, CCPG1, PIERCE2, ACYP2, ZNF383, XYLB, VPS26B, PNN, NOL10, NDUFAB1, NCAPD3, MGST3, LRP2BP, LIMS1, ILF3, FOXRED2,
COQ9, CIAPIN1, ANKRD37, SRP68, PPIG, PIGL, NSMAF, NOP14, NAGK, MTHFS, HES6, GTF2H3, GRK4, FAM149B1, EIF2B1, ECD, AHCY, ZNF749, UQCC1, TMEM14B, SGO2, PHYHIPL, MED15, LOC100289561, HLTF,
HEATR5A, ECI1, CLK1, AHI1, OSBPL8, MRPL27, GOLT1A, FOXN2, EME1, AIP, ZNF354B, UTP11, UBAP2L, SMARCD2, PKLR, GFOD1, DCAF11, LTAP1, ZNF69, ZNF425, ZNF398, ZNF337, ZC3H6, SLC35H1, SDF4,
PRDX1, NEK9, NDUFC2-KCTD14, NDUFC2, C4B_2, C4B, B3GALT6, WDR27, TRPC4AP, PRKAR1B, PHF1, GINS3, C6orf120, TMEM177, SNF8, MST1, MSH6, ARL13B, ALDH3A2, TBC1D15, RPS7, RPS3A, MSH5, INTS7, DTL,
DHX40, ALG8, SRSF1, SLC44A1, MESP2, KPNB1, GPSM3, COPS7A, CLN6, CD2BP2, ACBD6, SLC17A2, RBM22, PFDN4, PDE12, KBTBD7, GOPC, FAM3C, DCLRE1C, TOX4, SDHAF3, RAB2B, POT1, MRPL45, EFCAB13,
ASNSD1, ASDURF, ARHGEF1, WDHD1, TMEM181, SOCS4, RIOK1, RAB11FIP1, PPP5C, PLD6, PEX3, MEIS1, CAGE1, ADAT2, TAF1B, RUSF1, RPL27, PYCR2, PM20D2, NSG2, ICAM1, BTF3, ACTR3, PYGO2, ORC2,
LOC112694756, LOC101928120, L3HYPDH, JKAMP, CUTA, CASC3, BBS10, TRAPPC6B, TMX4, TECR, SLC3A2, PRR3, GOSR1, GNL1, GCA, FNTB, CSKMT, C11orf98, ATIC, AAR2, WFDC3, ERLN, RABEP1, PKIG, PIGU,
P3H4, MBIP, HIRIP3, FKBP10, EIF3CL, EIF3C, DNTTIP1, DNAH14, TCFL5, SYNCRIP, SSBP1, SIRT1, NUP160, GINS1, FANCA, CPT1C, ABHD4, TRIB1, TMEM214, TMBIM6, SYMPK, SUPT7L, SLC4A1AP, NECTIN2, GDI2,
FAN1, COA3, CNTD1, CKAP2, UQCC2, NT5C3A, L2HGDH, INTS2, DMAC2L, RIMOC1, TTC6, TMEM268, TMEM14A, TATDN3, RRN3, RPL12, POLDIP3, NUP107, NSL1, MRPL24, LRSAM1, ZNF697, VTA1, TAF13, RPS6,
PLLP, NMBR, NCOA5, KLHL20, HAUS4, CNPY3, TRMT61B, SMIM13, MRPL48, MED20, MDP1, IST1, HACD3, DIS3L2, QNG1, BYSL, ARL6IP1, ZNF606, VDAC3, TVP23B, PRRT1, POLR1B, DRG1, CTR9, VKORC1,
UBE2L3, SEZ6L2, POLR3E, GOLGA4, ASPHD1, STXBP6, ESCO1, CEP83, BMS1, SAXO1, RRAGA, RAD9A, SIRT4, RBM34, RALGAPA1, GZF1, DSN1, ARL14EP, F7, CSE1L, ANXA7, ZNF335, TEX14, RIN1, RAD51C
